Organism: Caenorhabditis elegans
Source: WormBase phenotype annotations

Genes whose perturbation gives this phenotype (1):
- ptrn-1 (Patronin (microtubule-binding protein) homolog): (allele) WBPaper00053875

Further genes annotated to more specific terms (211):
algn-11, algn-13, alh-6, aps-1, arf-5, arp-1, arp-11, atp-1, atp-3, C32D5.11, C37C3.2, C46H11.2, cap-1, cap-2, cchl-1, cct-1, cct-2, cct-4, cct-5, cct-7, cdc-42, ced-10, chil-11, cht-6, cni-1,
dhc-1, dlc-1, dlk-1, dnc-1, dnc-2, dyci-1, dylt-1, dyrb-1, E03H4.8, eif-2Bepsilon, eif-3.G, etr-1, exoc-8, F10E7.9, F17E9.3, F37B12.3, F47B10.9, F49C12.12, F53E2.2, fat-6, fat-7, flh-3, gbf-1, gei-4, gldi-4,
gon-1, hars-1, hel-1, his-1, his-17, his-18, his-19, his-2, his-20, his-21, his-22, his-27, his-28, his-3, his-30, his-33, his-37, his-38, his-39, his-4, his-40, his-45, his-47, his-49, his-5,
his-50, his-51, his-52, his-53, his-54, his-55, his-57, his-6, his-62, his-63, his-65, his-69, his-7, his-73, his-8, hpo-11, iars-1, ints-1, ist-1, K08F9.1, K08F9.3, let-805, let-92, lis-1, lpin-1,
M117.3, mdmh-35, mrpl-11, mrpl-4, npp-26, nrd-1, nstp-10, nstp-2, ntl-2.1, nud-1, nud-2, ostd-1, paa-1, pab-1, par-1, par-3, par-5, par-6, pars-1, pas-5, pas-6, pbo-1, pbs-3, pbs-4, pbs-5,
phy-2, pkc-3, pod-2, R04F11.2, R12E2.17, R53.4, rab-10, rab-7, ran-1, rfip-1, rho-1, rpl-10L, rpl-11.1, rpl-22, rpl-3, rpl-35A, rpl-5, rpn-3, rpn-6.1, rpn-8, rps-15A, rps-2, rps-9, rpt-3, rpt-4,
rpt-6, sec-20, sec-24.2, sek-3, smgl-1, sna-3, snr-1, snr-2, snr-4, snr-5, snr-6, spl-1, sptl-1, syf-1, syx-18, syx-5, T05H4.4, T23B3.8, T24B8.7, tba-1, tba-2, tba-4, tbb-1, tbb-2, tnt-2,
toe-1, try-3, tufm-2, ulp-2, unc-116, unc-32, unc-60, uso-1, vars-1, vha-10, vha-12, vha-13, vha-15, vha-17, vha-2, vha-20, vha-4, vha-5, vha-6, vha-8, vha-9, vps-20, vps-24, vps-28, vps-32.1,
vtip-1, W03C9.5, W09D10.5, W09H1.4, wdr-62, Y17G7B.18, Y19D2B.1, Y49E10.21, Y71H2AL.2, ykt-6, ZC262.7

Phenotype: recycling endosome localization variant
Any variation in the subcellular localization of membrane bound organelles, known as recycling endosomes,  that traffic material from early endosomes back to the plasma membrane of the cell, thereby recycling recently endocytosed material to be reused at the plasma membrane.
Identifier: WBPhenotype:0002104
Parent terms: is a endosome localization variant
Child terms with annotated genes: RAB-11 recycling endosome localization variant (211)
